Organism: Homo sapiens
Source: ChEA3, ENCODE ChIP-seq library
Content: genes bound by the factor in one ENCODE ChIP-seq experiment

Putative targets (2097):
GTPBP1, TOPORS, ZNF33B, MAPKAPK5, PPIH, CCDC180, SIL1, TBCA, ELP2, AP1M1, AVPI1, MSH3, CEP85L, PPP2R1A, SAE1, TYW2, GTF2H3, POC1A, RPUSD2, EWSR1, MYO1D, CCT5, POR, CREG1, PPP1R12B,
TIMM10B, CARD8-AS1, CISH, FNIP2, FIZ1, GPN2, PSIP1, PPHLN1, SRGN, UNC45A, ZNF254, ERBIN, PIP4P1, SNRNP35, NOC3L, COPE, BORCS8, ARF4, PGBD4, SNHG9, NUDT3, NAPRT, SLC60A2, RWDD1, PLEKHF2,
MED7, SLC35A2, LRBA, PABPC4, MFSD2B, NIPAL1, CENPA, TRAPPC10, C5AR2, DLAT, LNPK, RPS6, DHRS7B, P3H1, SAMSN1, BIN1, CCNDBP1, ARMC6, DIAPH1, RREB1, PMM2, COQ6, ELOVL1, NDUFA11, SDHAF2,
ACTA2, COPS4, STOML1, RAB10, RPAP1, RBM27, P2RY1, CMTR1, PTTG1, TFR2, POU2F1, CBFA2T3, PCYOX1L, ESCO2, MIR192, DYRK3, APEH, SLC11A2, TAF2, EPS8, MIS12, MIR4659A, ZFAND4, MDM4, AURKA,
LIPT1, ANP32B, NFE2L3, DIAPH3, SLC25A32, DIS3, UBL7, GDI2, CDK1, APEX1, KRAS, SYN1, MAPK13, PSMB2, ZNF767P, ZC3H6, MIER1, MGST1, PAIP2B, SKIC3, PALS1, KDM4D, OTUD6B, ZNF141, ECI1,
ZW10, IFI16, ATXN7L3B, TMEM167B, TMEM126B, VPS26C, SPECC1L, STIMATE, ARL2, MXD1, ZNF584, WDR7, DAPK2, ABHD13, UBASH3A, NDUFAF4, TFAM, UBE2I, NEK7, VWA5B2, LMNB1, PRPF38B, NOP58, PEX7, PRMT5,
SEPHS2, HCG11, SLBP, PIGM, WASL, BRAP, ZNF235, ATAD5, CS, MKRN1, RAD23A, FAM149B1, PSPH, ZNF786, APOBEC3D, TIGD4, RFC1, RGPD5, COQ5, MSH6, MYNN, ZNF510, MEPCE, VPS37A, HIBCH,
RAVER1, NHLRC2, SNORD61, BRIP1, GNB4, CXXC1P1, ADPRH, NAP1L1, ZNF512, IMP4, SLC35A4, ZNF335, NDFIP1, GRPEL1, PHYHD1, BLOC1S5, HGSNAT, NUP107, BCAS2, FBXW4, DDX20, FRS2, SLC35E2B, CTDSPL2, MIR4453HG,
PIM3, ALDH4A1, EIF2B4, SASS6, UBFD1, PSMC4, UBAC2, MIR4690, ADO, H1-0, TTC32, DLST, BTAF1, TRNAU1AP, ARL2BP, TNFAIP8, VPS37D, FBXL13, FBXO45, ADAT1, YWHAQ, DDI2, SC5D, METTL5, NUCB1,
PSMD9, FECH, HNRNPLL, CMPK2, PKLR, TIA1, ZDHHC17, EIF2AK3, CDK12, DPP7, RHCE, SETX, RABGGTB, JPX, NAP1L5, EIF2B1, EIF5A, ARHGAP19-SLIT1, MYL12A, WDR43, SUMO3, ECD, GATA1, PRXL2B, COPS2,
SMARCA5, NDUFA2, THG1L, RNU6ATAC, ZNF620, BMS1P4, ATP5F1D, CHID1, APPL2, PIGT, ASF1B, DNAJC9, KDM3A, PI4KB, ING4, SH2B3, SEM1, RHOA, AP5M1, MID1IP1, GYPC, EPB41, H3C1, ACAT1, ALOX12,
ZNF850, GTPBP10, TMED7-TICAM2, DNAJA1, CAT, PHF11, RALGAPB, DDX41, HOXB2, PPP1R3C, SLC30A6, KIF20A, ARPC5L, USP18, ATPAF1, CDKN1B, LEMD2, GP1BB, DERA, ATM, HIGD2B, KDM4C, ARHGEF11, MAPDA, AMD1,
RHAG, ZNF143, TTC39B, PMM1, DDHD2, UBQLN1, PAN2, OR51B4, PDS5A, RAD21, TRIB3, SUZ12, TMTC3, INTS5, PDCD5, EHBP1L1, NOXA1, ACSS1, SSR3, MAML3, TESPA1, CLTA, TK1, ARRDC2, DDX59,
BPNT1, CR1L, FIS1, ZCRB1, RPL22, PHF20L1, ARRDC4, NCOR1, BUB3, AASS, ARL6IP5, DUSP1, HNMT, ALKBH5, TRPM7, C2CD5, HMGCS1, ARL15, ZBTB3, NMD3, ZNF669, PIK3CA, DNAI4, ARHGEF37, COG4,
GTF2A2, AHSP, COPB2, MAP1LC3B, NANP, SNX13, MOGS, LAMP1, SHMT1, CTR9, GOLIM4, BAZ1B, HDAC6, RILP, MIOS, PIP5K1B, PABPC1, SNW1, SLC1A5, DACT3, HSPA13, BYSL, STK40, UTP3, CTBP1,
CDIPT, TLN1, DDX54, G3BP2, VEGFA, STX6, THRAP3, NFX1, ABHD5, TPR, SKA3, GEN1, TEN1, ZDHHC6, PCID2, TMEM18, CHCHD2, TUBGCP3, AP3M1, TSLIG3B, H2AC11, RRP1, IER5, PEX11B, JUN,
WWOX, ATP5MC1, PGD, SNHG11, MTRF1L, UHRF2, STK11, GLB1, GEMIN8, CPQ, PDIA3, WDR74, GTPBP2, RHOH, CDC42EP4, RABEP1, BORCS8-MEF2B, FANCM, DTL, MPV17L2, RPL3, EXOC5, HBM, INSIG1, KIAA0232,
KNL1, NME7, TPRN, FAHD1, ACOX1, CMAS, MIR4278, EPB41L5, IVNS1ABP, SINHCAF, ELOC, EVPLL, MTO1, MIR132, H2AC4, AAK1, MRPS7, CEP290, SRBD1, CRYBB1, CPSF6, H3C8, NSL1, MIR4469, PCK1,
LATS1, ERLEC1, FBXO5, POLR3B, DCAF17, EFCAB14, WWC2, UNC13D, E2F4, NUBPL, GABARAPL1, DDX50, FRA10AC1, DCAF7, CAMKMT, AFG1L, PIH1D1, TNNI3, RPL3L, RMND5B, KAT7, HIC1, MIR4782, RFC3, PREPL,
TMEM131, SAP30L, CHMP6, APOOL, SLC20A1, GPR63, CCDC51, GOLGA4, TAL1, RPL35A, CDK4, ATG16L2, VRK1, RPL35, WDR33, OXSR1, NECAP1, FLCN, FAM76A, ATAD2B, RNF34, RCAN3AS, SNRNP70, RALGDS, NEIL3,
YPEL4, ABCF3, LIMK2, ESYT1, BPGM, DHRS12, KMT5A, ZNF341, OSTC, IBA57, PDE6G, CTSO, PCGF5, EGR2, SLC25A3, TUBB1, TEN1-CDK3, LCMT2, ARFIP1, SLC4A1AP, BFAR, TSPO2, SNX17, CDC37L1, CRLS1,
SKA2, ACSM3, RNU4ATAC, COX7B, FKBP8, DCLRE1A, ARL13B, BLOC1S5-TXNDC5, TIMM17B, VMA12, RNF138, RTCA, ITPKC, ENSA, PFKFB4, DDX52, STT3B, FANK1, EEF1D, MTHFR, UTP25, SNAPC3, USP15, CD8A, IQCB1,
MIR3648-1, STIMATE-MUSTN1, LRRC75A, ENPP4, SOCS4, ZNF718, CYB5D2, WAPL, ALS2, LIN9, MRRF, H4C9, NFYC, AICDA, SRP54, TRIM33, CELF3, MYC, SEC61B, HYCC2, PCK2, SNORA21, H2BC21, TXNL4B, UFL1,
SLC4A1, MINK1, TLCD4-RWDD3, HNRNPA1L2, TINF2, URM1, RSAD2, MIR4437, PIBF1, HAGH, LMBR1L, WDR75, PLVAP, KIAA0825, CLPB, NEMF, ANAPC16, PRKAR1A, RFT1, CCDC6, DGAT2, BTRC, CLN3, INTS7, CD274,
BAG3, SS18, CNOT7, ZNF566, ZNF775, CLASRP, TRAPPC6B, WDHD1, MICU2, LRRC14, TNIP2, MMAA, BIRC3, SKAP2, OPHN1, TRIM5, ZNF8, GLI4, JAK2, GCFC2, RIC1, PPP1R3B, GCLC, STX16-NPEPL1, GABARAPL2,
PRDM10, OST4, UROD, SSX2IP, MFSD6, PIGU, ASH2L, TRIP4, KPTN, XAB2, RRM2, EIF3B, WDR55, ZG16B, IKZF3, H2BC18, MIR3662, PSMB7, DNAH14, PSMB6, ADIPOR1, SLC7A5P2, HINT1, ORC2, POLR2A,
TNRC6A, EIF5B, CMAHP, IRAG2, IFT122, DCAF1, SETDB1, NUP58, RFESD, UBA52, NOLC1, SLC31A1, DCUN1D2, ZNF582, PSMC6, TMED10, ZNF382, HBB, KANK3, RPS13, THAP7, HMGB2, RIGI, SEC24B, AP4E1,
MATCAP1, GHITM, SP8, LATS2, DTWD2, DDHD1, NSUN3, ZNF253, TMED7, SNORA54, GRK6, MTMR10, NCAPD2, ALAD, CEP120, USO1, BLTP3A, VPS13C, BCAT1, PKNOX1, MAN2A2, STAM, SHISA7, AUP1, PAFAH2,
RNASEH2B, ZMPSTE24, OAZ1, TRIM24, PSMD1, DCUN1D5, FCHO2, STIL, MFN2, SLC7A6, BBS4, ITGB3BP, OGG1, ZNF771, MAP1LC3B2, KTN1-AS1, SLC25A46, ISY1-RAB43, NFYA, PIR, CCDC142, G2E3, DBR1, RPL36AL, NCBP1,
SPHK2, FAM110A, METTL13, LXN, HINT2, EPB42, FBXL5, POLDIP3, CD55, FEM1A, FCF1, OLMALINC, GNRHR2, CREBL2, DCTN5, EGFL7, ST6GALNAC4, GPR137, LINC00526, BLVRB, RCE1, LARP4, DLEU1, GPBP1, NCOA7,
H2AC7, LAPTM4A, MIR3153, NR6A1, CYP51A1, VPS33B, LARP7, IRF1, MRPL34, COPS8, BRD8, DDIT4, IRF3, CNNM3, CCT6A, OIP5-AS1, SHOX2, H2BC11, TMEM106B, CPOX, PSMA3-AS1, CPEB4, CCR4, KAT6B, MIR3610,
STOM, PEX13, PSMB5, SLC25A21, MAGT1, CWC15, XXYLT1, BUD13, MED23, DNAAF10, ALAS2, TMEM45A, IFNAR1, HDAC1, ZNF829, SMU1, ARMC10, GALK2, MAP3K7, ZNF354A, CNBP, CHMP4A, NEAT1, TASOR2, SPRR2A,
AHSA1, PSPC1, TM7SF3, EMD, CALM2, SCYL3, RALBP1, PLIN2, BTK, KLHDC2, USP25, RBBP6, RCAN3, COMMD1, DAB2, USP6NL, CMTR2, DARS2, ACTRT3, ECSIT, OSGEP, SAMD15, RFX1, CDKN2AIP, SCARNA2,
CLIC2, CAPZA1, MFSD12, CRTAP, H4C4, H4C2, SERAC1, EIF5, CA1, MIR648, CNOT1, PJA2, RGPD8, PPP1R15B, HIF1A, FTH1, POLA1, ACTL6A, FBXW5, TMEM41A, CYBRD1, DICER1-AS1, ASCC2, RO60, RNF7,
PDE4DIP, CSGALNACT2, COQ2, KTN1, GCLM, SCFD1, CD59, PER1, SSU72, MKRN2, ERAP2, MGAT4B, SLC39A8, CRLF3, UGGT1, FKBPL, TMEM87A, TMA7, PABIR3, PAK1IP1, IQCH, SF3B3, MIR4515, TTLL5, FH,
ANKLE1, RIBC2, SUGT1P1, ENDOD1, TAF12, GADD45G, NUSAP1, SF3A2, RCAN1, BAX, SRSF1, BAG2, ELOF1, CCT4, FUZ, CIB1, HECTD3, MGST2, H4C3, PRPSAP2, WDSUB1, DEGS1, TATDN3, PRKCI, MAPKAPK3,
SUGT1P3, SLC9D1, PWP2, MIPOL1, TMEM86B, DTYMK, EPS15, SH3GL3, DDOST, BCAT2, ARIH2, LANCL1, CD99L2, ZNF92, COPZ1, FHIP1B, HSPE1-MOB4, ATP6V1E1, RUFY1, NRBP1, OS9, GIN1, RPS8, SNX22, SLC6A19,
INHA, SPNS1, MFHAS1, TEF, BTG3, RECQL4, NFATC2IP, LBR, USP3, PARK7, IL33R, ELF1, H2BC15, MAEA, SMARCE1, ORAI3, FAR1, RFWD3, SMG7, TTC8, EXOSC10, PABIR1, MAP2K5, TOGARAM1, NELFB,
CTNNB1, PDGFRL, SLC25A25, DOK1, FASTKD5, CEP135, SIAH2, LHFPL7, MARVELD2, ACAD10, PRDX2, SPHK1, CLEC16A, H2AC8, CRIP1, ZCCHC3, UBE2S, SPECC1, ARFIP2, OBI1, SAXO6, MIR200C, NDUFC2-KCTD14, ANXA4, ZNF800,
CASS4, MIR4736, PURG, PYGO2, GALC, SLC10A7, HMOX2, TP53BP2, EMC9, KIAA1191, UBR1, MAD2L1BP, SAMD12, COX7C, AKAP1, SNRPC, PLAAT3, THOC1, XBP1, LRIF1, MAN2A1, TMEM208, ABCC5, CFAP36, HBS1L,
CDCA2, USP33, ZNF623, EBF2, TRPS1, BACE2, SMC6, CCDC69, ASPSCR1, THSD1P1, TOB2, TDRKH, NAGA, KDSR, SLC40A1, POLDIP2, JADE1, RRAGA, SACM1L, ZNF91, ST8SIA1, PHOSPHO2, RNF19A, CPSF7, BAZ1A,
TUT1, ZWINT, GSE1, FASTK, ARL2-SNX15, B4GALT4, CRYZL1, SENP2, ACP2, ZDHHC24, METTL21A, TRIM58, CEP164, PTGS2, LPXN, MBD2, MASTL, LARP1B, SLC25A40, PSMG1, USP48, ATXN1L, GTF2H5, SFXN5, ARL3,
WDFY1, PRIM1, ZC3H3, PNMT, PAM, KATNA1, LYL1, H2AC15, PNO1, TCF12, LRRC71, ARPP19, CARD6, IL4, DAPK1, ITLN1, TWSG1, SSBP1, ZBTB4, USP9X, N4BP2L2, USP14, P2RX1, BZW1, GPAM,
H4C8, MCUB, CACNA2D4, RHEB, SLC41A1, CAPZA2, TP53BP1, TNFRSF19, FEM1C, RBM33, RAC2, RNF139, SLCO4C1, IRF2BPL, HSPH1, FOS, DPP8, ABCA7, ITGA2B, SLC25A37, GCKR, CLCN3, SPCS3, TEC, NFKB2,
ZNF766, CLASP1, MARCHF3, GET4, IDI1, ZNF195, CLK3, SLF1, VTRNA1-1, MARCHF5, SENP1, CENPK, ANP32E, PRKAB2, GBF1, CD58, H2BC8, ART4, TM9SF2, MCTP2, RAD51B, ACTR1A, POLR3E, TXNDC11, ZNF48,
PHF23, PPAN, SNRPG, ELAC2, GNPDA2, ANAPC13, KLF3, PSMD7, STX7, MAML1, LRTOMT, RHBDD1, PTMS, ZNF384, ILF3, SLC25A30, AP2B1, HTRA2, TNPO2, TAB3, ATAD2, TRIM15, OLA1, CYB5R4, FOXO3,
LDHB, CUTC, RAD52, SNHG12, ST13, UBE2F-SCLY, LETM1, TBL3, YIF1A, MIR4453, DBF4B, CHMP3, TSFM, ATG13, ADPGK, ASPM, RNF19B, PCF11, ABCG2, IST1, RIF1, PFKM, PLAGL2, GRWD1, UTP4,
CENPT, TMBIM1, CHCHD5, CENPU, GNG10, SPRY1, PRKY, BLOC1S6, TPST2, CRPPA, KRTCAP3, GAPDH, DNAJB12, NPAT, LEMD3, TAF5, NAF1, GNB1L, CASP8AP2, SPRYD4, PROCR, H2BC6, ESPL1, SUGP2, DDX39A,
RNF115, ATP5PF, NUMA1, NR2F1, M6PR, BRWD1, NFKBIZ, INTS9, NAPEPLD, SH2B1, MYH10, EXOSC1, USP24, HSF2BP, H2BC7, H3C4, CSTF2T, NDUFV3, DUSP6, MYORG, RHBDD3, HYCC1, CENPE, KIF18A, MIR4679-2,
TIGD1, RANBP2, UBE2F, MAPKBP1, SNORD48, NAGPA, METTL15, ABCB10, RNF121, HMBS, SEPTIN7, ZNF764, SETD3, FOSL1, CHD2, DDX1, WDR27, APOO, FDFT1, NMRAL1, TARBP2, DHCR24, FKBP14, SLU7, CYP4F12,
PPIL1, H2AX, AZIN1, SCPEP1, DLGAP1-AS1, PNRC2, SEC61A2, ACTR10, CD84, MUL1, PAICS, SSH1, RPL11, SUPT7L, UBN1, CXCL2, ATG4C, MSMO1, ARFGAP2, RPS2, VCL, FAM120AOS, POGLUT1, IRAK1BP1, ZFYVE26,
ZBTB40, IKZF5, PGS1, POLR3C, CD164, ARHGDIB, FBXO31, ZFAND5, ARHGAP19, RPS6KC1, MYH9, WDR20, FAM133B, MRFAP1, HILPDA, ATF6, THAP2, PLK3, DPP9, PDSS2, MIR4651, BROX, SIRT1, VPS11, ZNF568,
XRCC5, SLC71A1, MARCHF7, BTG2, SRF, PHF6, BOD1, TMEM87B, NAA35, NABP1, NDUFB5, ZNF670-ZNF695, YBX1, KLHL20, TMPRSS11F, CREB3, PSMD3, DSTYK, PARP4, CTCF, DCAF11, SCAP, PABIR2, TBL2, PTMA,
PYROXD1, TSPAN32, SIN3B, MIR4280, RLIM, GAB3, AP4B1, NDRG1, MOB3A, TMEM167A, KRT10-AS1, MYLIP, ANKRD17, METTL9, BLZF1, MIR4276, MTX2, MRPS14, SLC14A1, MAP2K1, NOP56, MIR3175, SPTA1, MYB, ERI1,
TBC1D14, OGDH, ERGIC2, FBXO36, PRRC2C, FDPS, PTPN9, RHD, OGA, CYP2S1, RB1, PTDSS1, DCK, RRP1B, STARD7, CUL4A, SPRED2, MED20, GARS1, THAP7-AS1, THOC5, XRCC4, PLEKHJ1, CNKSR3, WRN,
PRG2, DDX17, ANKRD16, UBE3A, LHFPL1, SND1-IT1, AIDA, MARS1, EXD3, NENF, AK2, LSM14B, AGO3, SLC20A2, VPS13B, ZNF783, RELA, TBL1X, ATF7IP, SFI1, CFLAR-AS1, CNTLN, TMPPE, VDAC2, TMEM187,
HLTF, CYB5D1, SNX18, LINC00471, CDS2, MOB1B, BCL6, APOLD1, COQ7, WASHC3, BUD31, MAP3K5, MIR4706, ICAM5, MIR1207, PDIA4, NRIP1, PPP1CC, HNRNPA0, GUCY2EP, NCKIPSD, APBB3, PIK3R1, SNHG7, EFCAB7,
DUSP12, NDUFS4, U2SURP, ADSS2, FBH1, WDR76, DIS3L2, ABHD8, KRT3, ALAS1, LRG1, GTF3C3, MIR3664, PPP2R3C, MED10, ZNF585B, TNPO1, SLC9B2, SRRT, ZC3H14, TMEM109, GYPB, CELA2A, H3C2, PPAN-P2RY11,
PRR19, ST6GALNAC1, CENPH, ZBED5, NAT10, H3C10, KEL, TMEM14B, NFATC4, TLR2, NDUFB3, ALG2, MCL1, RPS19, RBM18, RAD23B, ZNF595, MTMR14, ZNF248, UBE2V2, ATG2A, STRIP1, MLLT10P1, RAB6A, HMBOX1,
TLE3, DUSP10, CD83, SLC26A2, SPI1, HAX1, GAR1, EARS2, TENT5A, POMP, DCAF10, PPM1G, GCH1, B4GALT3, PPWD1, UBE2K, TRAF3IP3, TMEM140, GULP1, TET2, YTHDF2, BEST1, SMARCA2, TLE4, HEMGN,
ZNF675, PPOX, OSGEPL1, DICER1, NDUFC2, OIP5, SORBS1, FZD1, SNORD45A, MLC1, MBD4, CSTF1, MIR4766, VTI1A, HES1, SRP72, JUND, ZNF438, SFXN2, ZMYND11, HADHA, SUPT5H, PPIL3, ATG4D, HDHD2,
SLC33A1, SREK1, YTHDF3, OSBPL8, METTL23, PRC1, TUBA1C, MRPL1, KATNAL1, GBE1, TMEM233, ZNF451, SRD5A3, ZNF526, MTCH1, IKBKG, UCA1, RAB3A, NCOA4, ZNF708, ZC3H8, BAMBI, HSPA9, DDX12P, TMEM131L,
ZXDC, MBTPS1, PISD, AP3M2, MIR4252, CLEC2B, CA14, SLC25A45, ZNF789, MRPS5, KLHL28, VPS36, YBEY, NUP153, UBAC2-AS1, AFMID, ZC4H2, RELT, RTTN, ST7L, MIR3655, MAGOHB, TATDN1, RNPC3, UPF1,
RPL37, ATP1A1-AS1, PARP1, SURF4, AMOTL1, LRRC8D, PSMD6, CCT8, NR0B2, DDX60L, RSRC1, GPR85, ETFDH, ACAA2, NBR2, TENT5C, ZC3H15, B4GALT7, LINC01433, TMED8, PIP4K2B, PRKAB1, CHTF8, BSDC1, ABCF2,
GNB2, SGO1, SYCE2, ZNF410, TCOF1, H2BC10, DNAJB2, CHD1L, PQBP1, IL1RN, IFT74, RCL1, RMND1, ARHGAP15, FBXO34, YJU2, MIR4679-1, PUM3, RABGAP1L, UBOX5, PPP1R15A, DCAF12, KLF13, SH3GLB1, IRF9,
RPSA, MARCHF6, CENPL, PDCL3, MRPL57, ZNF529, USP5, PTGES3, PCGF1, IFIT1B, DHDDS, ALG8, SNCA, GSTA4, TGS1, DGAT1, COPS7B, PTPN1, BABAM1, MAPK14, IL6ST, ANKRD1, HERC1, TSLIG1, CREB1,
TTI2, FANCD2, EIF1, ZNF670, ERCC6, SNHG10, MELTF, LEO1, ZMYM6, LINC00235, PARN, NUBP1, SUGT1, CLTC, ZBTB7A, FZR1, TAF1B, SACK1A, TASOR, DGUOK, PAXBP1, CHAC2, ICAM4, SLC25A33, TLE2,
S100Z, ACSF3, ASIC4, EFCAB6, CCDC88A, GGCX, E2F6, HNRNPM, NONO, FAM168B, HAUS8, SYK, MDC1, MIR21, BRD9, KLC2, ZNF397, LETM2, TDP2, SHB, DCAF13, IFITM10, RBM17, IRF2, ZNF513,
MIR4271, CCNC, MORC3, ACOT13, TDRD3, MTMR2, LBH, CCDC97, MRPL16, PSAP, P4HA1, TXNIP, EPSTI1, ZNF271P, TCEANC, PFDN1, BAD, NAA38, TSPAN5, ZNF616, ARNT, ATF4, SRP19, ADAMTS3, KIF24,
MDN1, DYSF, SLC27A2, ZSCAN26, BCL2L13, CFAP97, CORO1C, EZH2, IFT27, CGGBP1, PLAAT5, RNU12, HSP90AA1, GSS, UBE2E3, CASC3, RPTOR, EIF4G2, ROGDI, TBC1D23, RPL10A, NDUFB9, CCT6A2P, KIF11, SEC14L4,
CSTF3, COA5, MTMR9, CPEB3, FASTKD4, STAT1, PPM1A, EBLN3P, STK17A, EIF4E2, TIMM8A, ZNF419, ATPSCKMT, DUSP21, FRYL, PSME1, BCL7B, ZC3H7A, DDX49, KRT19, SLC7A11, DTWD1, RNU11, GOLGA7, EPC1,
HBD, TRIM23, SANBR, CTSL, JMJD6, CRKL, UPF3B, PRR14, HADHB, FBXW2, PLTP, PITHD1, BBS7, RGS10, PEX16, RAB1A, TMUB2, OAT, DYNLT2B, RPN2, JUNB, LNPEP, USP39, COMMD2, ZNF181,
FKBP9, POLM, ARHGAP18, ATP1B2, CAPS2, COPS7A, HNRNPL, ZMIZ1, CD2BP2, YIF1B, HOXB4, ELP3, ACOX3, PIK3IP1, NVL, FUNDC2, NUDT9, IPO13, PMVK, ARSK, KDM7A, OTUD1, TOP2B, SMC2, JAG1,
B2M, PAQR3, PRP4K, MIR4519, MACROH2A1, AQR, DOCK8, BRCA1, HSPE1, PIK3C3, TAF4B, FAM117A, NFIA, RNF111, SMPD2, MRPS25, DDX11, ELOVL5, UBR2, NBPF1, USE1, CAB39, SPMIP8, H2AC13, RAB8A,
SLC25A39, RPS29, NCOA5, CDK5RAP2, ST8SIA4, DONSON, ANKRD40, ABI2, SYDE2, MYL4, WDR53, PCM1, STEAP3, ZFPM1, CKAP2L, TTC31, SDSL, EIF1AD, HAUS6, MIR1307, CCNG1, LSG1, PTPN4, ATG3, CPEB2,
BCAP29, UBXN8, CBLL1, KRR1, ZNF107, IGBP1, ELAC1, DR1, HEXIM1, N4BP2, ZSCAN31, GALNT11, DNAJB4, EIF1AY, SPINK4, IFRD1, RHOT1, CREBZF, NHLRC4, TCERG1, PARP11, NHP2, VWA5A, RMI2, ZNF414,
SLTM, SRFBP1, NAA50, ALDH16A1, BANF1, PPID, OGFOD1, SRRM2, BIRC6, OR52A1, USP32, RNF187, FABP5P3, ZNF70, DCTN6, TRIP13, ESRP2, ZNF446, ZMYM3, PCCB, NADK2, TFIP11, ACADSB, CDK7, NPPA-AS1,
TOMM70, VPS54, RCCD1, PTAR1, CCDC61, LGALS3, SH3TC2, AZI2, FAM3C, PTPN11, RARRES1, DPYD, SNORA24, NR1H2, TMEM68, ISG20, PRPF18, WDR13, DYNC1LI2, ME2, MIR1205, C1GALT1, FAM32A, LIG4, GNG5,
TIMM22, ZSCAN30, ZNF749, TTC33, MTSS1, MIR4273, DYNC2H1, AAGAB, PCYOX1, H2AZ2, MIR3193, BTBD1, GMPS, DDX46, KCTD5, WBP11, ISY1, SMC1B, HPGD, MRPL44, SYNRG, CREB3L3, LIPA, TMEM209, STX16,
GLCCI1, PALB2, NDC1, CCDC50, MTERF3, SLC9B1, PCNA, MIR4659B, RMDN3, HIPK3, NIF3L1, IFT70B, HSPA6, ZC3HAV1, PLSCR4, TMT1A, SAP30L-AS1, ZNF565, CASP2, APOBEC3C, ATP2C1, PPME1, CARD8, TMEM64, KLF1,
EAF2, SCARNA17, MOB3C, UBE2V1, ITSN1, SRSF2, NDUFAB1, IK, TARS2, SUSD1, HSP90AB1, ZNF416, GYPE, NUDT21, AQP8, SESN3, XRN1, RMND5A, DOCK7, RPL18, INKA2, CBR4, AMN1, PDCD2L, DHFR,
RANGAP1, VHL, CCDC47, ADK, SAYSD1, CLCN6, TERF2, GLRX5, HSD11B1, CTU1, YWHAB, CDR2, RBM39, HPD, NSMCE4A, RAD50, APLNR, VAMP4, SLC43A2, EXO1, BRPF1, KLHL2, UBB, COX5A, SYF2,
TMX4, SUV39H1, SMG7-AS1, SPTLC1, CHPT1, FBXL9P, AQP10, KIAA1586, NUDT16L2P, TUBB2A, HTATSF1, EEF2K, RANBP1, MPP1, RAD17, FKBP3, BTBD18, DGKH, APLF, RPS25, AREL1, NUP210, UNC50, PIGG, PIKFYVE,
CEP55, PRR11, CAST, ADAM17, U2AF1, PKHD1L1, SNORD45C, PUM1, LSM11, CD2AP, YLPM1, POLE3, ZCCHC8, CHIC2, ABCC4, COQ8B, KBTBD6, GMFB, CEP78, SNRPD2, SELENBP1, GUK1

Experiment (factor, cell type, genome): GATA1 ERYTHROBLAST HG19
